# transmembrane receptor protein tyrosine kinase adaptor activity (GO:0005068)

Organism: Mus musculus
Source: miEAA, GO Annotations indirect mature

microRNAs (17):
mmu-let-7b-5p, mmu-miR-126a-3p, mmu-miR-139-5p, mmu-miR-145a-5p, mmu-miR-1969, mmu-miR-324-3p, mmu-miR-329-3p, mmu-miR-3473c, mmu-miR-362-3p, mmu-miR-3971, mmu-miR-466f-3p, mmu-miR-466i-3p, mmu-miR-467f, mmu-miR-5124a, mmu-miR-669f-3p, mmu-miR-758-3p, mmu-miR-7b-5p
